Diseases associated with the TLR signaling cascade
Homo sapiens, miEAA, miRPathDB Reactome mature

microRNAs (2):
hsa-miR-146a-5p, hsa-miR-146b-5p
